# Club cell (Clara cell), Brain

Organism: Mus musculus
Source: CellMarker 2.0
Tissue: Brain
Condition: normal

Marker genes (1):
- Wnt3 (WNT family member 3): experiment (PMID 34003106)

Cell Ontology: CL:0000158
Papers: Novel cell types and developmental lineages revealed by single-cell RNA-seq analysis of the mouse crista ampullaris. eLife 2021 (PMID 34003106)
